Organism: Homo sapiens
Source: DGIdb

Targets (12):
- POLE (DNA polymerase epsilon, catalytic subunit): JAX-CKB
- POLD1 (DNA polymerase delta 1, catalytic subunit): JAX-CKB
- KEAP1 (kelch like ECH associated protein 1): JAX-CKB
- CTNNB1 (catenin beta 1): JAX-CKB
- BRAF (B-Raf proto-oncogene, serine/threonine kinase): JAX-CKB
- KIT (KIT proto-oncogene, receptor tyrosine kinase): JAX-CKB
- CD274 (CD274 molecule): JAX-CKB
- ARID1A (AT-rich interaction domain 1A): JAX-CKB
- B2M (beta-2-microglobulin): JAX-CKB
- PBRM1 (polybromo 1): JAX-CKB
- RB1 (RB transcriptional corepressor 1): JAX-CKB
- STK11 (serine/threonine kinase 11): JAX-CKB

Compound: unspecified PD-L1 antibody
